Relations of Homo sapiens ROS1 in curated interaction databases, through Pathway Commons

ROS1 interacts with ABCE1 (IntAct/BioGRID) [PMID 35384245]; ABL1 (HPRD) [PMID 11266449]; ADGRL1 (HPRD) [PMID 10958799]; ALDH3A2 (IntAct/BioGRID) [PMID 35384245]; AP3D1 (IntAct/BioGRID) [PMID 35384245]; ARCN1 (IntAct/BioGRID) [PMID 35384245]; ARHGEF2 (IntAct/BioGRID) [PMID 35384245]; BAZ1B (IntAct/BioGRID) [PMID 35384245]; BCAP31 (IntAct/BioGRID) [PMID 35384245]; CALM1 (BioGRID) [PMID 35384245]; CALM2 (IntAct/BioGRID) [PMID 35384245]; CALM3 (BioGRID) [PMID 35384245]; CANX (IntAct/BioGRID) [PMID 35384245]; CDC37 (IntAct/BioGRID) [PMID 35384245]; CDK5RAP3 (IntAct/BioGRID) [PMID 35384245]; CDKAL1 (IntAct/BioGRID) [PMID 35384245]; CKAP4 (IntAct/BioGRID) [PMID 35384245]; CLCC1 (IntAct/BioGRID) [PMID 35384245]; COPA (IntAct/BioGRID) [PMID 35384245]; COPB1 (IntAct/BioGRID) [PMID 35384245]; COPB2 (IntAct/BioGRID) [PMID 35384245]; COPE (IntAct/BioGRID) [PMID 35384245]; COPZ1 (IntAct/BioGRID) [PMID 35384245]; DAZAP1 (IntAct/BioGRID) [PMID 35384245]; DDRGK1 (IntAct/BioGRID) [PMID 35384245].
ROS1 interacts with DDX19A (IntAct/BioGRID) [PMID 35384245]; DNAJB11 (IntAct/BioGRID) [PMID 35384245]; DNAJC10 (IntAct/BioGRID) [PMID 35384245]; DNAJC3 (IntAct/BioGRID) [PMID 35384245]; DNAJC9 (IntAct/BioGRID) [PMID 35384245]; DPM1 (IntAct/BioGRID) [PMID 35384245]; EIF2S1 (IntAct/BioGRID) [PMID 35384245]; EIF2S2 (IntAct/BioGRID) [PMID 35384245]; EMD (IntAct/BioGRID) [PMID 35384245]; EPPK1 (IntAct/BioGRID) [PMID 35384245]; ESYT1 (IntAct/BioGRID) [PMID 35384245]; FGFR4 (BioGRID) [PMID 28205554]; GK5 (IntAct/BioGRID) [PMID 35384245]; GRAMD1A (IntAct/BioGRID) [PMID 35384245]; GRB2 (BioGRID) [PMID 26344197]; HDLBP (BioGRID) [PMID 36244648]; HMGB2 (IntAct/BioGRID) [PMID 35384245]; HS3ST6 (IntAct/BioGRID) [PMID 35384245]; HSPA1A (BioGRID) [PMID 35384245]; HSPA1B (BioGRID) [PMID 35384245]; HSPA4L (IntAct/BioGRID) [PMID 35384245]; HSPA5 (IntAct/BioGRID) [PMID 35384245]; HSPA7 (BioGRID) [PMID 35384245]; HYOU1 (IntAct/BioGRID) [PMID 35384245]; IFNA1 (IntAct) [PMID 31585087].
ROS1 interacts with IFNA13 (IntAct) [PMID 31585087]; IKBKG (IntAct/BioGRID) [PMID 20098747]; LACTB (IntAct/BioGRID) [PMID 30021884]; LRRC49 (IntAct/BioGRID) [PMID 35384245]; MACROH2A1 (IntAct/BioGRID) [PMID 35384245]; MESD (IntAct/BioGRID) [PMID 35384245]; NDUFA4 (IntAct/BioGRID) [PMID 35384245]; NSUN2 (IntAct/BioGRID) [PMID 35384245]; NTPCR (IntAct/BioGRID) [PMID 35384245]; NUP205 (IntAct/BioGRID) [PMID 35384245]; NUP93 (IntAct/BioGRID) [PMID 35384245]; ODAD3 (IntAct/BioGRID) [PMID 35384245]; OSBPL8 (IntAct/BioGRID) [PMID 35384245]; PDIA4 (IntAct/BioGRID) [PMID 35384245]; PDZD8 (IntAct/BioGRID) [PMID 35384245]; PEBP1 (IntAct/BioGRID) [PMID 35384245]; PFKL (IntAct/BioGRID) [PMID 35384245]; PHF6 (IntAct/BioGRID) [PMID 35384245]; PKM (IntAct) [PMID 24606918]; PRKAR1A (IntAct/BioGRID) [PMID 35384245]; PRKDC (IntAct/BioGRID) [PMID 35384245]; PSMB6 (IntAct/BioGRID) [PMID 35384245]; PTPN1 (IntAct) [PMID 17416557]; PTPN11 (BioGRID) [PMID 11266449]; PTPN6 (IntAct/BioGRID/HPRD) [PMID 11266449, 17416557].
ROS1 interacts with RBM14 (IntAct/BioGRID) [PMID 35384245]; SANBR (IntAct/BioGRID) [PMID 35384245]; SCFD1 (IntAct/BioGRID) [PMID 35384245]; SDF2 (IntAct/BioGRID) [PMID 35384245]; SDF2L1 (IntAct/BioGRID) [PMID 35384245]; SEC61A1 (IntAct/BioGRID) [PMID 35384245]; SERPINH1 (IntAct/BioGRID) [PMID 35384245]; SLC2A1 (IntAct/BioGRID) [PMID 35384245]; SMC2 (IntAct/BioGRID) [PMID 35384245]; SMC3 (IntAct/BioGRID) [PMID 35384245]; SNX5 (IntAct/BioGRID) [PMID 35384245]; SRPRA (IntAct/BioGRID) [PMID 35384245]; STIM1 (IntAct/BioGRID) [PMID 35384245]; SUMO1P1 (IntAct/BioGRID) [PMID 35384245]; TACC1 (IntAct/BioGRID) [PMID 35384245]; TBC1D19 (IntAct/BioGRID) [PMID 35384245]; TIMM44 (IntAct/BioGRID) [PMID 35384245]; TMX1 (IntAct/BioGRID) [PMID 35384245]; TPGS1 (IntAct/BioGRID) [PMID 35384245]; TUBG1 (IntAct/BioGRID) [PMID 35384245]; UBE2N (IntAct/BioGRID) [PMID 35384245]; UCHL1 (IntAct/BioGRID) [PMID 35384245]; VAPA (IntAct/BioGRID) [PMID 35384245]; VAPB (IntAct/BioGRID) [PMID 35384245]; VAV3 (BioGRID/HPRD) [PMID 11094073].
ROS1 interacts with ZW10 (IntAct/BioGRID) [PMID 35384245].